glutathione gamma-glutamylcysteinyltransferase activity
Dictyostelium discoideum, Gene Ontology annotations

Catalysis of the reaction: glutathione + Glu(-Cys)(n)-Gly = Gly + Glu(-Cys)(n+1)-Gly.

Identifier: GO:0016756
Parent terms: is a aminoacyltransferase activity
Aspect: molecular function
Evidence codes: IBA biological aspect of ancestor; IEA electronic annotation

Genes annotated directly (1):
- DDB_G0291187 (hypothetical protein): enables, IEA; IBA
